Organism: Sus scrofa
Source: Gene Ontology annotations
Aspect: biological process
Evidence codes: IBA biological aspect of ancestor; IEA electronic annotation; ISS sequence or structural similarity

Genes annotated directly (2):
- GPR68 (G protein-coupled receptor 68): involved in, IBA
- HYAL1 (hyaluronidase 1): involved in, IEA; ISS

Genes annotated directly: involved in, IEA (4):
GJA1, GPLD1, HVCN1, PKD2L1

Further genes annotated to more specific terms (12):
GNAQ GPR4 GPR65 INSRR KCNK3 KCNK4 KCNK9 SCNN1A SCNN1B SCNN1G SLC9A1 TRPV1

GO term: cellular response to pH
Any process that results in a change in state or activity of a cell (in terms of movement, secretion, enzyme production, gene expression, etc.) as a result of a pH stimulus. pH is a measure of the acidity or basicity of an aqueous solution.
Identifier: GO:0071467
Parent terms: is a response to pH; is a cellular response to abiotic stimulus
Child terms with annotated genes: cellular response to acidic pH (13); cellular response to alkaline pH (1)
